Organism: Caenorhabditis elegans
Source: WormEnrichr library Coexpression Predicted GO Biological Process 2018
Set type: genes predicted for the term from their co-expression with genes already linked to it

Genes (173):
ace-1, ace-2, acn-1, acr-8, acy-1, acy-3, adt-2, aex-3, alp-1, asb-2, asd-2, atgp-1, B0198.3, bar-1, bicd-1, blmp-1, C05C8.7, C14H10.3, C18B2.5, camt-1, catp-1, cdk-14, ceh-18, cpna-1, ctsa-2,
daf-12, deb-1, dep-1, dlk-1, dpy-31, dre-1, dyc-1, dys-1, eef-1A.2, eff-1, egl-13, egl-15, egl-19, egl-44, egl-8, emb-9, eps-8, exc-5, exc-7, F11E6.8, F35H10.10, F43B10.1, F54D1.6, fbl-1, fozi-1,
frm-3, fut-8, gap-1, gas-1, gid-2, gon-1, got-1.2, gpa-17, grh-1, haf-4, haf-9, hda-4, hif-1, him-4, hlb-1, hlh-30, inx-16, jph-1, K02G10.5, kcc-1, kcc-2, kgb-1, kin-1, kin-2, kin-20,
kin-29, kin-36, let-2, let-805, lev-11, lfe-2, lin-14, lin-18, lin-2, mab-31, mans-2, mbl-1, mboa-1, mca-2, mec-5, meic-1, mig-6, mlc-1, mlk-1, mrp-1, mup-2, myo-3, myrf-1, ncr-1, nekl-3,
nep-2, nhl-1, nhr-3, nhr-85, nhx-9, nkb-3, nlg-1, par-1, pat-12, pat-2, pat-4, pde-4, peb-1, pept-1, pgp-10, plc-1, plx-2, pry-1, ptr-4, R07E3.1, rfip-1, rig-6, rpl-11.2, rpl-23A.1, rrc-1,
saeg-1, sdha-1, sem-4, set-30, shn-1, slo-1, sma-5, sma-6, smp-2, snf-3, soc-2, tag-343, tax-6, tmc-1, tni-4, tnt-3, tpa-1, trak-1, tsp-14, tub-2, twk-8, uig-1, unc-13, unc-14, unc-15,
unc-36, unc-43, unc-44, unc-49, unc-52, unc-53, unc-64, unc-68, unc-82, unc-83, unc-89, unc-9, unc-96, vab-10, vab-19, vha-12, vha-16, vha-20, vha-5, Y32F6B.1, ZC190.4, zfh-2, zoo-1

Gene set: cellular response to fibroblast growth factor stimulus (GO:0044344)
